# carbohydrate binding

Organism: Nakaseomyces glabratus CBS 138
Source: Gene Ontology annotations
Aspect: molecular function
Evidence codes: IDA direct assay; IEA electronic annotation; IMP mutant phenotype

Binding to a carbohydrate, which includes monosaccharides, oligosaccharides and polysaccharides as well as substances derived from monosaccharides by reduction of the carbonyl group (alditols), by oxidation of one or more hydroxy groups to afford the corresponding aldehydes, ketones, or carboxylic acids, or by replacement of one or more hydroxy group(s) by a hydrogen atom. Cyclitols are generally not regarded as carbohydrates.

Genes annotated directly (2):
- EPA1 (EPA1): enables, IDA PMID:22349222; IMP PMID:25049238; IDA PMID:18394144
- EPA6 (EPA6): enables, IDA PMID:18394144

Genes annotated directly: enables, IEA (4):
- ROT2 (glucan 1,3-alpha-glucosidase ROT2)
- CAGL0E05148g
- CAGL0K03289g
- ATH1 (alpha,alpha-trehalase ATH1)

Further genes annotated to more specific terms (6):
- CAGL0J02816g
- GLK1
- CAGL0B00726g
- CAGL0M00682g
- CAGL0A04829g
- HXK2 (HXK2)

Identifier: GO:0030246
Synonyms: sugar binding
Parent terms: is a binding
Child terms with annotated genes: monosaccharide binding (6)
